Organism: Homo sapiens
Source: Harmonizome dataset DISEASES Curated Gene-Disease Association Evidence Scores 2025
Set type: disease
Association: gene-disease associations by integrating evidence from manual literature curation
Measurement: association by literature curation

Genes (10):
- GTF2H5 (general transcription factor IIH subunit 5)
- MARS1 (methionyl-tRNA synthetase 1)
- AARS1 (alanyl-tRNA synthetase 1)
- CARS1 (cysteinyl-tRNA synthetase 1)
- GTF2E2 (general transcription factor IIE subunit 2)
- RNF113A (ring finger protein 113A)
- MPLKIP (M-phase specific PLK1 interacting protein)
- ERCC3 (ERCC excision repair 3, TFIIH core complex helicase subunit)
- ERCC2 (ERCC excision repair 2, TFIIH core complex helicase subunit)
- TARS1 (threonyl-tRNA synthetase 1)

Set: Trichothiodystrophy
